Organism: Rattus norvegicus
Source: Alliance of Genome Resources disease annotations
Evidence codes: IEA electronic annotation

Associated genes (1):
- Fbn1 (fibrillin 1): implicated via orthology, IEA based on FBN1 (Hsa)

Disease: stiff skin syndrome
A skin disease characterized by hard, thick skin, usually over the entire body, limiting joint mobility and causing flexion contractures that has material basis in heterozygous mutation in the FBN1 gene on chromosome 15q21.1.
Identifier: DOID:0111561
Synonyms: SSKS
Parent terms: is a autosomal dominant disease; is a syndrome; is a Contracture; is a Genetic Skin Diseases
